Organism: Homo sapiens
Source: ChEA3 tissue library, retina
Content: genes co-expressed with the factor in samples of this tissue

Co-expressed genes (300):
DHODH, XRCC2, NOX5, C15orf40, IGSF6, RP11-646I6.3, NBPF9, RP5-1063M23.3, KYNU, EFCAB3, SLC25A45, SRD5A1, SPN, APELA, RAD51D, NEDD4, LINC00680, DELEC1, AP002962.1, ZNF200, CRACR2A, TEX35, ZNF26, RDH16, EFCAB5,
FAM241A, CHP2, RP11-226E21.4, ZNF850, TPRXL, SPP2, SLC27A5, SLC1A6, MIPOL1, RP11-749H20.3, HLA-DQA1, PRDM7, PUS7L, SLC22A25, KCNV1, TTC34, SMIM31, RP11-536C10.3, TMEM45A, GLB1L3, SPATA6L, FRK, TSEN2, KIAA2012, FMO5,
SFT2D2, ARHGAP15, FOXL2NB, NANOG, AC008072.1, NXNL2, LCLAT1, RP11-386I23.1, TRABD2A, CMC2, SFXN2, C4BPB, APOL6, RP11-9J18.1, TPTE2P2, CTB-134H23.3, SLC52A1, RP11-47I22.4, F2RL3, FCRL3, KIAA1328, PATE4, EPPIN, RBM28, CA5A,
TCEANC2, LRRC74B, METTL8, BLOC1S6, TPCN2, CDKL1, RP11-169L17.3, SLC35D4, LHFPL5, USHBP1, CCDC125, AMD1P4, HLA-L, CCDC83, CMSS1, ITGAX, INO80C, LILRB4, PTGES3L, LDHAL6CP, SPINK9, DHRS2, ZNF774, CCDC200, TFPI,
RP11-10O17.1, PGBD2, DLEU1, RILPL2, CFAP107, CYB5R5, CD6, B4GALNT2, HNRNPA1P54, KLRD1, PDE3B, CCDC169, EPS15P1, ASTN2, PATE2, EFCAB12, HTN1, PLEKHM1P1, ZNF788P, SZT2, DIPK2B, SCART1, FAM111B, ACBD7, FBXL18,
LTO1, AC004076.7, ADAM32, LIN28A, RPAP2, TTC7B, NPAP1, CHST12, IQCF3, ANKUB1, ANXA13, ZNF556, ADGRF1, CYP4F8, TBC1D8B, PCDHA4, HYKK, MIA2, SIGLEC8, ZNF101, TMEM236, FIRRM, RP11-551L14.4, FUT1, MORC4,
RP11-307A17.2, WHAMMP3, ACOXL, KPNA5, GK5, AKR1B15, AC010980.2, ABO, TCAF2, CCDC30, SLC35E3, SULT1B1, TNFRSF9, TAMM41, SLC2A5, SPATA33, TCF23, PACRGL, IDO2, CASP16P, CRYBB2P1, GABPB2, SLC18A1, SLC22A11, GADL1,
CPN2, NME7, PGBD4, RP11-15J10.8, LMNTD1, CTD-2311M21.2, GFI1B, IYD, A1BG, GBP5, ALG14, BORCS8, TMEM213, TLR10, FCAR, ASB3, MTO1, PCSK7, CD84, HOXB13, FGD2, SERPINA10, SULT1C5P, ABCA9, ELOC,
RP11-286N22.8, HTN3, FBXO15, C2orf92, C5AR2, HINFP, MCOLN2, HTR3B, CTCFL, CFAP251, OLR1, FCRL5, KIR3DX1, SACK1F, POTEC, C12orf60, ZNF562, REDIC1, ZKSCAN3, ODF2L, XAF1, RP11-402K9.1, HELB, HTRA4, DPPA4,
FCRL1, TPM3P9, CYP3A5, SLFN12L, MYORG, TTC6, DNM1P51, ORAI2, AC010287.1, RP11-455G16.1, FSIP2, BMS1P17, ACSM2A, SH2D3A, CYP4A11, MPV17L, AC004980.9, CYP46A1, RPL7L1P10, CYB5R4, FBXO24, FCRL2, MARCKSL1P2, CCDC144A, GOLGA2P11,
RPS4XP5, TMC7, RP11-167N24.3, POU5F2, VENTX, ANKRD20A19P, ERVW-1, ADGRD1, MTRFR, CTD-2521M24.4, SERTAD4BP, CFL1P1, NOPCHAP1, SUCLG2P4, DYNAP, ATP9B, ZNF19, PLA2G2D, TRPM8, CNR2, RP5-1198O20.5, PRDM14, MTARC1, C2orf81, INSL4,
ASZ1, CATSPERB, TESPA1, SLC19A4P, CLEC4E, RP11-484L7.2, NOS1, TMEM212, KATNAL2, OFCC1, CCDC122, AL138479.3, MMS22L, CFAP69, C4orf17, ACSF3, C8orf34, ADAMTS4, OPRM1, ZC3H11D, INTU, RCSD1, ALOX12P2, MRPS5, TAC4

Transcription factor: TFAP4 (transcription factor AP-4)
